Relations of Homo sapiens SALL4 in curated interaction databases, through Pathway Commons

SALL4 interacts with CDK2AP2 (BioGRID) [PMID 33283408]; CHD3 (BioGRID) [PMID 33961781]; CHD4 (BioGRID) [PMID 33283408, 33961781]; CRBN (BioGRID) [PMID 30190590, 30385546, 32251415, 32391793, 32929090, 33470442 and 1 more]; DDX39A (BioGRID) [PMID 32393512]; ELAVL1 (BioGRID) [PMID 19322201]; EZH2 (BioGRID) [PMID 27634302]; GATA4 (BioGRID) [PMID 35182466]; GATAD2A (BioGRID) [PMID 33961781]; GATAD2B (BioGRID) [PMID 33961781]; HDAC1 (BioGRID) [PMID 33961781]; LRRC31 (BioGRID) [PMID 33005030]; MBD2 (BioGRID) [PMID 33961781]; MBD3 (IntAct/BioGRID) [PMID 25123934, 33961781]; MTA1 (BioGRID) [PMID 33961781]; MTA2 (BioGRID) [PMID 33961781]; MTA3 (BioGRID) [PMID 33961781]; MTMR4 (BioGRID) [PMID 33961781]; NANOG (BioGRID) [PMID 19060217, 26687479]; POU5F1 (BioGRID) [PMID 19060217, 26687479]; RBBP4 (BioGRID) [PMID 29263092]; SALL1 (BioGRID) [PMID 33961781]; SALL3 (BioGRID) [PMID 33961781]; SORL1 (BioGRID) [PMID 33961781]; SUZ12 (BioGRID) [PMID 27634302].